fatty acid transport
Sus scrofa, Gene Ontology annotations

The directed movement of fatty acids into, out of or within a cell, or between cells, by means of some agent such as a transporter or pore. Fatty acids are aliphatic monocarboxylic acids liberated from naturally occurring fats and oils by hydrolysis.

Identifier: GO:0015908
Parent terms: is a lipid transport; is a monocarboxylic acid transport
Child terms with annotated genes: medium-chain fatty acid transport (2); prostaglandin transport (12); long-chain fatty acid transport (45); short-chain fatty acid transport (1); fatty acid transmembrane transport (10)
Aspect: biological process
Evidence codes: IBA biological aspect of ancestor; IEA electronic annotation

Genes annotated directly (2):
- FABP1 (fatty acid binding protein 1): involved in, IEA; IBA
- MFSD2A (MFSD2 lysolipid transporter A, lysophospholipid): involved in, IBA; IEA

Genes annotated directly: involved in, IBA (8):
CRABP2 FABP2 FABP4 FABP5 FABP6 FABP7 RBP1 RBP2

Genes annotated directly: involved in, IEA (5):
SLC27A3 ACSL1 SLC27A4 PPARD GOT2

Further genes annotated to more specific terms (54):
- CPT1A (carnitine palmitoyltransferase 1A)
- BDKRB2 (bradykinin receptor B2)
- SLCO3A1 (solute carrier organic anion transporter family member 3A1)
- DRD4 (dopamine receptor D4)
- RPS6KB1 (ribosomal protein S6 kinase B1)
- PLA2G2D (phospholipase A2 group IID)
- ACE (angiotensin I converting enzyme)
- SLC25A20 (solute carrier family 25 member 20)
- LOC145303668 (peripheral myelin protein 2-like)
- PLA2G2C (phospholipase A2 group IIC)
- LOC100511343 (platelet glycoprotein 4)
- CPT1B (carnitine palmitoyltransferase 1B)
- SLC22A11 (solute carrier family 22 member 11)
- SLC22A8 (solute carrier family 22 member 8)
- CPT2 (carnitine palmitoyltransferase 2)
- ABCD3 (ATP binding cassette subfamily D member 3)
- SLC22A6 (solute carrier family 22 member 6)
- PLA2G1B (phospholipase A2 group IB)
- SLC5A8 (solute carrier family 5 member 8)
- SLCO2B1 (solute carrier organic anion transporter family member 2B1)
- P04416
- PLA2G12A (phospholipase A2 group XIIA)
- OC90 (otoconin 90)
- PLA2G3 (phospholipase A2 group III)
- NOS2 (nitric oxide synthase 2)
- SLC22A2 (solute carrier family 22 member 2)
- SLC22A7 (solute carrier family 22 member 7)
- SLC27A6 (solute carrier family 27 member 6)
- PLA2G10
- APOE (apolipoprotein E)
- SLC2A1 (solute carrier family 2 member 1)
- ABCD1 (ATP binding cassette subfamily D member 1)
- PLA2G12B (phospholipase A2 group XIIB)
- SLCO2A1 (solute carrier organic anion transporter family member 2A1)
- FABP3 (fatty acid binding protein 3)
- SLCO4A1 (solute carrier organic anion transporter family member 4A1)
- PROCA1 (protein interacting with cyclin A1)
- A0A287B9U4
- SLC27A5 (solute carrier family 27 member 5)
- A0A8W4FH83
- PLA2G2F (phospholipase A2 group IIF)
- PLA2G2A (phospholipase A2 group IIA)
- SLC27A1 (solute carrier family 27 member 1)
- ABCD4 (ATP binding cassette subfamily D member 4)
- UCP2 (uncoupling protein 2)
- DRD3 (dopamine receptor D3)
- ABCD2 (ATP binding cassette subfamily D member 2)
- PNPLA8 (patatin like phospholipase domain containing 8)
- A0A5G2R3N8
- LEP (leptin)
- NMUR2 (neuromedin U receptor 2)
- PLA2G5 (phospholipase A2 group V)
- PLA2G2E (phospholipase A2 group IIE)
- SLC22A1 (solute carrier family 22 member 1)
